GO term: nuclear cap binding complex
Species: Mus musculus
Database: Gene Ontology annotations
Description: A conserved heterodimeric protein complex that binds to the 5' terminal cap structure m7G(5')ppp(5')N of nascent eukaryotic RNA polymerase II transcripts such as pre-mRNA and U snRNA. The consists of proteins known as CBP20 and CBP80, binds to cap structures in the nucleus, and is involved in pre-mRNA splicing, 3'-end formation, and RNA nuclear export.
Identifier: GO:0005846
Synonyms: nuclear CBC
Parent terms: is a RNA cap binding complex
Aspect: cellular component
Evidence codes: IBA biological aspect of ancestor; IEA electronic annotation; ISO sequence orthology; ISS sequence or structural similarity

Genes annotated directly (3):
- Ncbp1 (nuclear cap binding protein subunit 1): part of, IEA; ISS; IBA; ISO
- Ncbp2 (nuclear cap binding protein subunit 2): part of, IEA; ISS; IBA; ISO
- Ncbp3 (nuclear cap binding subunit 3): part of, IEA; ISO
